GO term: eye pigment granule organization
Species: Mus musculus
Database: Gene Ontology annotations
Description: A process that is carried out at the cellular level which results in the assembly, arrangement of constituent parts, or disassembly of intracellular pigment storage granules in the eye.
Identifier: GO:0008057
Synonyms: eye pigment granule organisation
Parent terms: is a pigment granule organization
Aspect: biological process
Evidence codes: IBA biological aspect of ancestor; ISS sequence or structural similarity

Genes annotated directly (2):
- Bloc1s4 (biogenesis of lysosomal organelles complex-1, subunit 4, cappuccino): involved in, IBA
- Shroom2 (shroom family member 2): involved in, ISS PMID:16987870
